Organism: Mus musculus
Source: Alliance of Genome Resources curated wild-type expression
Aspect: anatomical structure

Genes expressed here (1):
- Krtap13 (keratin associated protein 13): (TS28, RNA in situ) PMID:9665399

Structure: tail epidermis
Identifier: EMAPA:37047
Parent terms: is a epidermis; part of tail skin
